Organism: Sus scrofa
Source: Gene Ontology annotations
Aspect: biological process
Evidence codes: IEA electronic annotation; ISS sequence or structural similarity

Genes annotated directly (1):
- ATP2B1 (ATPase plasma membrane Ca2+ transporting 1): involved in, ISS

Genes annotated directly: involved in, IEA (4):
BGLAP, CUL3, GPLD1, KBTBD2

Further genes annotated to more specific terms (33):
- NCK1 (NCK adaptor protein 1)
- PTPN1 (protein tyrosine phosphatase non-receptor type 1)
- GSK3A (glycogen synthase kinase 3 alpha)
- ERFE (erythroferrone)
- INS (insulin)
- RBX1 (ring-box 1)
- ECHDC3 (enoyl-CoA hydratase domain containing 3)
- SLC27A4 (solute carrier family 27 member 4)
- KANK1 (KN motif and ankyrin repeat domains 1)
- BLVRB (biliverdin reductase B)
- PIP4K2C (phosphatidylinositol-5-phosphate 4-kinase type 2 gamma)
- GRB14 (growth factor receptor bound protein 14)
- FBXW8 (F-box and WD repeat domain containing 8)
- ENPP1 (ectonucleotide pyrophosphatase/phosphodiesterase 1)
- CTSD (cathepsin D)
- TNS2 (tensin 2)
- PIP4K2B (phosphatidylinositol-5-phosphate 4-kinase type 2 beta)
- MSTN (myostatin)
- INPP5K (inositol polyphosphate-5-phosphatase K)
- NR1H4 (nuclear receptor subfamily 1 group H member 4)
- C1QTNF12 (C1q and TNF related 12)
- UCN2 (urocortin 2)
- PRKCQ (protein kinase C theta)
- IRS1 (insulin receptor substrate 1)
- PTPN11 (protein tyrosine phosphatase non-receptor type 11)
- PIP4K2A (phosphatidylinositol-5-phosphate 4-kinase type 2 alpha)
- IGF2 (insulin like growth factor 2)
- RPS6KB1 (ribosomal protein S6 kinase B1)
- GRB10 (growth factor receptor bound protein 10)
- LEP (leptin)
- ZBTB7B (zinc finger and BTB domain containing 7B)
- PID1 (phosphotyrosine interaction domain containing 1)
- CUL7 (cullin 7)

GO term: regulation of cellular response to insulin stimulus
Any process that modulates the frequency, rate or extent of cellular response to insulin stimulus.
Identifier: GO:1900076
Parent terms: is a regulation of response to stimulus; is a regulation of cellular process
Regulates: regulates cellular response to insulin stimulus
Child terms with annotated genes: negative regulation of cellular response to insulin stimulus (22); positive regulation of cellular response to insulin stimulus (11)
